# EPI-1664-1 (MALT1)

Organism: Homo sapiens
Source: Harmonizome dataset NURSA Protein Complexes
Set type: protein complex
Association: protein-protein complex associations by identification of protein in complex recovered using IP-MS
Measurement: protein complex by immuno-precipitation followed by mass spectrometry

Genes (112):
- NUMA1 (nuclear mitotic apparatus protein 1)
- TUBB3 (tubulin beta 3 class III)
- HSD17B10 (hydroxysteroid 17-beta dehydrogenase 10)
- HNRNPA2B1 (heterogeneous nuclear ribonucleoprotein A2/B1)
- DSG1 (desmoglein 1)
- LCN1 (lipocalin 1)
- HNRNPM (heterogeneous nuclear ribonucleoprotein M)
- TBC1D4 (TBC1 domain family member 4)
- CCT3 (chaperonin containing TCP1 subunit 3)
- TUBA4A (tubulin alpha 4a)
- ALDOA (aldolase, fructose-bisphosphate A)
- PCMT1 (protein-L-isoaspartate (D-aspartate) O-methyltransferase)
- TARDBP (TAR DNA binding protein)
- GUF1 (GTP binding elongation factor GUF1)
- H2AC7 (H2A clustered histone 7)
- RFX7 (regulatory factor X7)
- MAD1L1 (mitotic arrest deficient 1 like 1)
- ACTB (actin beta)
- EEF1G (eukaryotic translation elongation factor 1 gamma)
- HNRNPA1 (heterogeneous nuclear ribonucleoprotein A1)
- NFIC (nuclear factor I C)
- HSPA1B (heat shock protein family A (Hsp70) member 1B)
- RPS3 (ribosomal protein S3)
- EIF5A (eukaryotic translation initiation factor 5A)
- YWHAZ (tyrosine 3-monooxygenase/tryptophan 5-monooxygenase activation protein zeta)
- TUBB4B (tubulin beta 4B class IVb)
- AGR2 (anterior gradient 2, protein disulphide isomerase family member)
- H1-6 (H1.6 linker histone, cluster member)
- JAKMIP1 (janus kinase and microtubule interacting protein 1)
- ANLN (anillin, actin binding protein)
- EEF2 (eukaryotic translation elongation factor 2)
- VDAC1 (voltage dependent anion channel 1)
- H4C1 (H4 clustered histone 1)
- TUBB (tubulin beta class I)
- HSP90AA1 (heat shock protein 90 alpha family class A member 1)
- LMNA (lamin A/C)
- HSP90B1 (heat shock protein 90 beta family member 1)
- ACTG2 (actin gamma 2, smooth muscle)
- HSPA8 (heat shock protein family A (Hsp70) member 8)
- ATP5F1A (ATP synthase F1 subunit alpha)
- RPL18 (ribosomal protein L18)
- PTBP1 (polypyrimidine tract binding protein 1)
- SEPTIN7 (septin 7)
- ACP2 (acid phosphatase 2, lysosomal)
- ENO1 (enolase 1)
- RPS3A (ribosomal protein S3A)
- FEN1 (flap structure-specific endonuclease 1)
- BCL10 (BCL10 immune signaling adaptor)
- LYZ (lysozyme)
- H2BC13 (H2B clustered histone 13)
- CSTA (cystatin A)
- PCMTD1 (protein-L-isoaspartate (D-aspartate) O-methyltransferase domain containing 1)
- WRN (WRN RecQ like helicase)
- RUVBL2 (RuvB like AAA ATPase 2)
- NPM1 (nucleophosmin 1)
- HSPD1 (heat shock protein family D (Hsp60) member 1)
- EIF4A1 (eukaryotic translation initiation factor 4A1)
- HSPA1A (heat shock protein family A (Hsp70) member 1A)
- PKM (pyruvate kinase M1/2)
- HSPA5 (heat shock protein family A (Hsp70) member 5)
- HSP90AB1 (heat shock protein 90 alpha family class B member 1)
- SART1 (spliceosome associated factor 1, recruiter of U4/U6.U5 tri-snRNP)
- PFN1 (profilin 1)
- TUBA3E (tubulin alpha 3e)
- PARP1 (poly(ADP-ribose) polymerase 1)
- MALT1 (MALT1 paracaspase)
- HNRNPK (heterogeneous nuclear ribonucleoprotein K)
- UBQLN4 (ubiquilin 4)
- HSPA6 (heat shock protein family A (Hsp70) member 6)
- CFL1 (cofilin 1)
- TRIP13 (thyroid hormone receptor interactor 13)
- TUBA1C (tubulin alpha 1c)
- HSPA2 (heat shock protein family A (Hsp70) member 2)
- FASN (fatty acid synthase)
- ACTL6A (actin like 6A)
- HNRNPF (heterogeneous nuclear ribonucleoprotein F)
- PHB2 (prohibitin 2)
- FHL3 (four and a half LIM domains 3)
- HCFC1 (host cell factor C1)
- S100A11 (S100 calcium binding protein A11)
- NDRG1 (N-myc downstream regulated 1)
- ARF5 (ARF GTPase 5)
- GTF2I (general transcription factor IIi)
- FLNA (filamin A)
- DDX5 (DEAD-box helicase 5)
- RFXAP (regulatory factor X associated protein)
- ATP5F1B (ATP synthase F1 subunit beta)
- TUBB2A (tubulin beta 2A class IIa)
- SLC25A6 (solute carrier family 25 member 6)
- HSPB1 (heat shock protein family B (small) member 1)
- PHB1 (prohibitin 1)
- H2AC12 (H2A clustered histone 12)
- EEF1A1 (eukaryotic translation elongation factor 1 alpha 1)
- ZRANB1 (zinc finger RANBP2-type containing 1)
- HSPG2 (heparan sulfate proteoglycan 2)
- LDHA (lactate dehydrogenase A)
- TUBB6 (tubulin beta 6 class V)
- DSP (desmoplakin)
- PRPF19 (pre-mRNA processing factor 19)
- HNRNPU (heterogeneous nuclear ribonucleoprotein U)
- SMARCE1 (SWI/SNF related BAF chromatin remodeling complex subunit E1)
- HSPA1L (heat shock protein family A (Hsp70) member 1 like)
- YWHAE (tyrosine 3-monooxygenase/tryptophan 5-monooxygenase activation protein epsilon)
- LGALS1 (galectin 1)
- DDB1 (damage specific DNA binding protein 1)
- HDAC2 (histone deacetylase 2)
- RPL7 (ribosomal protein L7)
- RBBP4 (RB binding protein 4, chromatin remodeling factor)
- CBX3 (chromobox 3)
- B3GLCT (beta 3-glucosyltransferase)
- GAPDH (glyceraldehyde-3-phosphate dehydrogenase)
- GBP1 (guanylate binding protein 1)
